# D-myo-inositol (3,4,5,6)-tetrakisphosphate biosynthesis

Organism: Homo sapiens
Source: HumanCyc, ConsensusPathDB

Genes (2):
ITPK1, IPMK
